Guide to Pharmacology Chemical Ligands of Receptors
Organism: Homo sapiens
Source: Harmonizome
Chemical ligand-receptor interactions curated by experts

## ivacaftor
Genes: CFTR

## [F/G]N/OFQ-(1-13)-NH2
Genes: OPRL1

## Ro 10-4548
Genes: DRD4

## [125I][D-Tyr6 β-Ala11 Phe13 Nle14]bombesin-(6-14)
Genes: BRS3

## N-[3H]α-methylhistamine
Genes: HRH3

## ATPγS
Genes: P2RY1, P2RY11, P2RY12, P2RY13

## L-aspartate
An aspartate(2-) that is the conjugate base of L-aspartate(1-). (Chemical Entities of Biological Interest Ontology, CHEBI_29993)
Genes: GRIN1, GRIN2A, GRIN2B, GRIN2C, GRIN2D

## 5-methyl-​5-(5-meth​ylthiophe​n-3-yl)-4​-oxo-4 5-​dihydrofu​ran-2-car​boxylic a​cid
Genes: HCAR3

## [4-[(4-tert-butylcyclohexanecarbonyl)amino]phenyl] N-morpholin-4-ylcarbamate
Genes: LIPE

## ivermectin
A mixture consisting of >= 90% 22,23-dihydroavermectin B1a (R = Me) and <= 10% 22,23-dihydroavermectin B1b (R = H). A semi-synthetic derivative of abamectin, it is used as a broad-spectrum antiparasite medication, particularly against worms (except tapeworms), although it is also effective against most mites and some lice. (Chemical Entities of Biological Interest Ontology, CHEBI_6078)
Genes: P2RX4, P2RX7

## 1-benzyl-APDC
Genes: GRM6

## {2-[4-(benzyloxy)phenoxy]ethyl}(2-phenylpropyl)amine
Genes: FDFT1

## (6R 7R)-1-[(4S 5R)-4-(acetyloxy)-5-benzyl-3-methylidenehexyl]-6-(dodecyloxy)-4 7-dihydroxy-2 8-dioxabicyclo[3.2.1]octane-3 4 5-tricarboxylic acid
Genes: FDFT1

## 3-(2 2-Bis-phosphono-ethyl)-5-decyloxy-1-methyl-pyridinium
Genes: GGPS1

## AC-90179
Genes: HTR2A, HTR2C

## [Phaa1 D-Tyr2 Val4 Arg6 Arg-NH29]AVP
Genes: AVPR1A, AVPR1B, AVPR2

## αβ-meATP
Genes: P2RX1, P2RX3

## A-967079
Genes: TRPA1

## zinc pyrithione
A zinc coordination entity that has formula C10H8N2O2S2Zn. (Chemical Entities of Biological Interest Ontology, CHEBI_32076)
Genes: KCNQ1, KCNQ2, KCNQ4, KCNQ5

## α-conotoxin MI
Genes: CHRNA1

## dimethylallyl diphosphate
Genes: MVK

## α-methyl-D L-tryptophan
Genes: SLC36A2, SLC6A14

## (+)-trans-H2-PAT
Genes: HRH1

## (2-guanidino-1-hydroxy-1-phosphono-ethyl)phosphonic acid
Genes: GGPS1

## MK-0767
Genes: PPARA, PPARG

## 6-tert-butyl-m-cresol
Genes: TRPV3

## UDP-β-S
Genes: P2RY6

## ibrutinib
A member of the class of acrylamides that is (3R)-3-[4-amino-3-(4-phenoxyphenyl)pyrazolo[3,4-d]pyrimidin-1-yl]piperidine in which the piperidine nitrogen is replaced by an acryloyl group. A selective and covalent inhibitor of the enzyme Bruton's tyrosine kinase, it is used for treatment of B-cell malignancies. (Chemical Entities of Biological Interest Ontology, CHEBI_76612)
Genes: BTK

## (5-{[4-(benzenesulfonyl)-1 2 5-oxadiazol-3-yl]oxy}-1-hydroxy-1-phosphonopentyl)phosphonic acid
Genes: FDFT1

## PRE-084
Genes: SIGMAR1

